# regulation of hematopoietic progenitor cell differentiation

Organism: Rattus norvegicus
Source: Gene Ontology annotations
Aspect: biological process
Evidence codes: ISO sequence orthology; ISS sequence or structural similarity

Any process that modulates the frequency, rate or extent of hematopoietic progenitor cell differentiation.

Genes annotated directly (4):
- Eif2ak2 (eukaryotic translation initiation factor 2-alpha kinase 2): involved in, ISS; ISO
- Pdcd2 (programmed cell death 2): involved in, ISO
- Kdr (kinase insert domain receptor): acts upstream of or within, ISO
- Vegfa (vascular endothelial growth factor A): acts upstream of or within, ISO

Further genes annotated to more specific terms (31):
- Spi1 (Spi-1 proto-oncogene)
- Mixl1 (Mix paired-like homeobox 1)
- Ankle1 (ankyrin repeat and LEM domain containing 1)
- Cdk6 (cyclin-dependent kinase 6)
- Znhit1 (zinc finger, HIT-type containing 1)
- Ythdf2 (YTH N6-methyladenosine RNA binding protein F2)
- Dpf2 (double PHD fingers 2)
- Notch1 (notch receptor 1)
- Hes1 (hes family bHLH transcription factor 1)
- Nudt21 (nudix hydrolase 21)
- Mettl14 (methyltransferase 14, N6-adenosine-methyltransferase non-catalytic subunit)
- Hes5 (hes family bHLH transcription factor 5)
- Prkdc (protein kinase, DNA-activated, catalytic subunit)
- Sos2 (SOS Ras/Rho guanine nucleotide exchange factor 2)
- Tmsb4x (thymosin beta 4, X-linked)
- Fnip1 (folliculin interacting protein 1)
- N4bp2l2 (NEDD4 binding protein 2-like 2)
- Foxc1 (forkhead box C1)
- Nfe2l2 (NFE2 like bZIP transcription factor 2)
- Flcn (folliculin)
- Pus7 (pseudouridine synthase 7)
- Sos1 (SOS Ras/Rac guanine nucleotide exchange factor 1)
- Kat5 (lysine acetyltransferase 5)
- Zbtb1 (zinc finger and BTB domain containing 1)
- Flt1 (Fms related receptor tyrosine kinase 1)
- Setd1a (SET domain containing 1A, histone lysine methyltransferase)
- Pcid2 (PCI domain containing 2)
- Dhx36 (DEAH-box helicase 36)
- Myb (MYB proto-oncogene, transcription factor)
- Hspa9 (heat shock protein family A (Hsp70) member 9)
- Tcf15 (transcription factor 15)

Identifier: GO:1901532
Synonyms: regulation of haematopoietic progenitor cell differentiation; regulation of haemopoietic progenitor cell differentiation; regulation of hemopoietic progenitor cell differentiation
Parent terms: is a regulation of cell differentiation
Regulates: regulates hematopoietic progenitor cell differentiation
Child terms with annotated genes: negative regulation of hematopoietic progenitor cell differentiation (13); positive regulation of hematopoietic progenitor cell differentiation (6); regulation of hematopoietic stem cell differentiation (13); regulation of myeloid progenitor cell differentiation (3); regulation of lymphoid progenitor cell differentiation (12)
